# ABplpppaap

Organism: Caenorhabditis elegans
Source: WormBase anatomy annotations

embryonic cell

Genes expressed here (7):
- cep-1 (Transcription factor cep-1): WBPaper00040986
- egl-18 (Putative transcription factor egl-18): WBPaper00004833
- elt-6 (Transcription factor elt-6): WBPaper00004833
- hcp-3 (Histone H3-like centromeric protein hcp-3): uncertain, WBPaper00005281
- myrf-2 (Myelin regulatory factor homolog 2, N-terminal): WBPaper00040986
- pax-3 (Paired box protein 3 homolog): WBPaper00040986
- ten-1 (EGF-like domain-containing protein;Teneurin-1;Tox-GHH domain-containing protein): WBPaper00025239

Identifier: WBbt:0006723
Parent terms: is a embryonic cell
